# IPSAPIRONE

Organism: Homo sapiens
Source: DSigDB
Evidence: ChEMBL activity

Targets (1):
- CYP2C19 (cytochrome P450 family 2 subfamily C member 19): AC50 630.96 nM; Potency 631.0 nM
